# ZSCAN23 (zinc finger and SCAN domain containing 23)

Organism: Homo sapiens
Source: ChEA3 tissue library, endocrine glands
Content: genes co-expressed with the factor in samples of this tissue

Co-expressed genes (300):
RBM8B, TBCK, TRAF6, ADRB1, C19orf67, ACSM6, ZNF354C, ARFGEF1, CAPNS2, RP11-578F21.1, SGCG, RP11-797J4.1, VN1R83P, TPM3P9, NSD1, DDX50, ZBED8, IFT88, PMS2CL, TRIM13, ANAPC10, RP11-573M3.3, ANKRD34C, RP11-311D14.1, MAB21L1,
TUBA5P, RP4-614C10.1, STOX2, RP11-720N19.1, MTMR8, RP3-514P16.1, SAXO1, TMEM39A, TLK1P1, FCF1P1, PCDHB5, AXDND1, AC067940.1, HSPD1P11, ENSAP1, CXorf58, H2AC10P, BPIFA4P, ZNF324B, AC011295.1, ZNRF2P3, HNRNPCL3, SETP3, RP11-560B16.5, PCDHB17P,
TMPRSS11E, RP11-382B18.3, GARIN1B, OR8B6P, ROPN1, RP11-295H24.3, HERC2P7, GNMT, OR13C3, AC003002.4, GNAT2, RPL12P34, TMPRSS5, SPO11, RANP4, RP11-123M21.2, RPS3AP1, RP11-138H8.4, RP13-580B18.2, AC005077.8, RP11-366M4.17, BCRP8, HMGA1P3, LONRF2P2, OR8B7P,
SLC8A3, OR10AE3P, RPS24P17, DRGX, LRRC53, PAX3, RP11-554D15.2, OR3A1, CYCSP26, HNRNPCL4, AC098831.4, KLF1, GTF2F2P2, HNRNPA3P12, SUGT1P2, BTBD10P2, GABARAPL3, RP11-1072N2.2, RP11-277P12.6, HORMAD2, PPDPFL, DEFA4, CRCT1, PITX2, SYNGR4,
RP11-54F2.1, SMG8, AC026954.6, SOX21, RP11-343C2.10, RP11-65N13.6, SUPT20HL1, TGM7, RP11-467L19.8, FAM74A3, FHP1, MYADML2, CH17-124M20.1, DDX50P2, RP11-259G18.1, PRG4, RP11-475E11.9, ACTG1P19, RP11-603B24.1, DIPK1C, GOPC, AL022578.1, FOXA1, RP5-1107A17.2, RPL23AP62,
RP3-399J4.2, ZNF91, PKDREJ, PXT1, SMC1B, OR2K2, HRCT1, ZNF248, RPL32P3, IWS1, TNFRSF19, TRAV10, RPS15AP12, CLCA1, DNMT3L, TTL, MGAT4EP, APOA5, CERS3, PXDNL, ITPRID1, AASDH, PMS2P7, FXYD3, RPL23AP28,
DBNDD1, DCAF17, DRC7, GALK2, CHRNG, SOX3, HSD11B1, RP11-336N8.3, PDE4D, H2BC20P, AL358113.1, GCFC2, LOC100421166, PCDHB18P, SSR1, TPI1P1, SOX2, APOA4, TRIM80P, RP11-90E9.1, DNAJC5G, RLN2, AC004076.9, TRBV10-3, REEP1,
ZNF429, SPATA22, TNNI3K, FAUP2, RP11-266L9.1, RP11-6B6.3, LAMB4, PPP4R3B, SPEF2, ARSG, AADAT, CFAP210, ZIC1, LNP1, RP11-129B9.1, NPM1P35, TCP11, ENPP7P2, AL592183.1, BNIP3P39, NPIPB4, GTF3C2, HOXD10, CKLF-CMTM1, KIAA0825,
ERCC6, ZNF736, MFSD8, ZNF578, BMPR1A, ASPN, RPS24P13, FBXO39, CIMAP1A, ANKRD34A, RAD51AP2, ANKRD36BP1, KLHL38, CLC, MYO9A, CDH15, RP11-210N13.1, LRRTM2, PMS2P9, ANK3, TREHP1, CPAP, RPL12P2, HDC, ZC3H11D,
PCARE, ZNF345, CLDN20, GABRP, TRPS1, CDC42P1, RP11-567M21.3, CYLC2, AC104389.2, AC108039.1, TP63, AZIN1, RP4-791K14.2, PRMT1P1, RBM14-RBM4, H3C6, NHLRC2, LCOR, NFIB, SMR3B, TFAP2C, PIK3R4, ANP32BP3, FBXO45, PAGE2B,
RPL23AP24, ACOX3, AC008268.2, TNMD, RPSAP18, RP11-307L3.2, CLN8, FLRT1, MCTS2, FMNL1, TNRC6B, PCM1, TP73, ZNF318, HOXA13, RP11-257K9.8, PCNX2, USP43, AC073052.1, AC026248.1, RRP1B, AL590762.11, GSC, RP11-149F8.3, AC003002.6,
TULP1, RPS4XP9, RP11-211G3.2, TUBGCP5, KDM1A, DLX6, BEST3, RPL6P25, RP11-349N19.2, HORMAD1, CPLANE1, ZNF655, ZDHHC22, RP11-3K24.3, CEP350, U91328.2, MTR, AC023283.1, SRGAP1, DLG1, SMPX, H3-7, HMGB3P22, RALGAPA1, CEP83
